Set: GOBP_RENAL_TUBULAR_SECRETION
Species: Mus musculus
Database: MSigDB 2026.2.Mm, GO biological process
Description: renal tubular secretion
Exact source: GO:0097254

Members (23):
Corin, Trpv1, Ednrb, Gnas, Drd2, Abcg3, Spx, Pth1r, Comt, Nherf1, Stc1, Cln3, Cyp2j5, Nr3c2, Edn1, Slc22a6, Atp6v0a4, Mllt6, Umod, Atp6v1b1, Slc5a2, Pth, Abcg2
